GABPA
Homo sapiens, miEAA, NPInter mature

microRNAs (42):
- hsa-miR-144-3p
- hsa-miR-559
- hsa-miR-491-3p
- hsa-miR-548i
- hsa-miR-200a-3p
- hsa-miR-1-3p
- hsa-miR-613
- hsa-miR-4282
- hsa-miR-206
- hsa-miR-219a-1-3p
- hsa-miR-548w
- hsa-miR-1205
- hsa-miR-767-3p
- hsa-miR-3159
- hsa-miR-509-3p
- hsa-miR-510-5p
- hsa-miR-146b-3p
- hsa-miR-586
- hsa-miR-27b-3p
- hsa-miR-548b-3p
- hsa-miR-3182
- hsa-miR-509-3-5p
- hsa-miR-548n
- hsa-miR-3065-3p
- hsa-miR-380-3p
- hsa-miR-4255
- hsa-miR-580-3p
- hsa-miR-146a-3p
- hsa-miR-571
- hsa-miR-2054
- hsa-miR-548h-5p
- hsa-miR-4330
- hsa-miR-302a-3p
- hsa-miR-548c-3p
- hsa-miR-126-3p
- hsa-miR-200b-3p
- hsa-miR-186-3p
- hsa-miR-548d-3p
- hsa-miR-548a-5p
- hsa-miR-548j-5p
- hsa-miR-371a-3p
- hsa-miR-4311
